Brucella suis ATCC 23445: curated Gene Ontology annotations
Source: UniProt-GOA
Evidence codes: ISS sequence or structural similarity

glycerol kinase activity (molecular function, GO:0004370)
- glpK (Glycerol kinase): enables, ISS

glycerol metabolic process (biological process, GO:0006071)
- glpK: involved in, ISS

cell outer membrane (cellular component, GO:0009279)
- omp2b (Porin Omp2b): located in, ISS
